Organism: Homo sapiens
Source: Harmonizome dataset GO Biological Process Annotations 2015
Set type: biological process

Genes (64):
- MAEL (maelstrom spermatogenic transposon silencer)
- BRDT (bromodomain testis associated)
- RAD51C (RAD51 paralog C)
- TDRD9 (tudor domain containing 9)
- CDC25B (cell division cycle 25B)
- SYCP2 (synaptonemal complex protein 2)
- EREG (epiregulin)
- SLC2A8 (solute carrier family 2 member 8)
- SPDYA (speedy/RINGO cell cycle regulator family member A)
- BRCA2 (BRCA2 DNA repair associated)
- FKBP6 (FKBP prolyl isomerase family member 6 (inactive))
- TOP3A (DNA topoisomerase III alpha)
- HSPA2 (heat shock protein family A (Hsp70) member 2)
- MARF1 (meiosis regulator and mRNA stability factor 1)
- TRIP13 (thyroid hormone receptor interactor 13)
- SMC1A (structural maintenance of chromosomes 1A)
- PSMD13 (proteasome 26S subunit, non-ATPase 13)
- FANCA (FA complementation group A)
- BOLL (boule RNA binding protein)
- RAD51 (RAD51 recombinase)
- PIM2 (Pim-2 proto-oncogene, serine/threonine kinase)
- TDRKH (tudor and KH domain containing)
- PRKAR1A (protein kinase cAMP-dependent type I regulatory subunit alpha)
- MKI67 (marker of proliferation Ki-67)
- ASZ1 (ankyrin repeat, SAM and basic leucine zipper domain containing 1)
- SMC3 (structural maintenance of chromosomes 3)
- TDRD12 (tudor domain containing 12)
- HORMAD2 (HORMA domain containing 2)
- ZFP42 (ZFP42 zinc finger protein)
- TEX14 (testis expressed 14, intercellular bridge forming factor)
- MEIOB (meiosis specific with OB-fold)
- CCNA1 (cyclin A1)
- DDX4 (DEAD-box helicase 4)
- LFNG (LFNG O-fucosylpeptide 3-beta-N-acetylglucosaminyltransferase)
- CKS2 (CDC28 protein kinase regulatory subunit 2)
- CDK2 (cyclin dependent kinase 2)
- TEX15 (testis expressed 15, meiosis and synapsis associated)
- SUV39H2 (SUV39H2 histone lysine methyltransferase)
- DMC1 (DNA meiotic recombinase 1)
- TAF1L (TATA-box binding protein associated factor 1 like)
- HORMAD1 (HORMA domain containing 1)
- CATSPERZ (catsper channel auxiliary subunit zeta)
- ING2 (inhibitor of growth family member 2)
- RPA1 (replication protein A1)
- RAD54L (RAD54 like)
- XRCC2 (X-ray repair cross complementing 2)
- MEI1 (meiotic double-stranded break formation protein 1)
- CYP26B1 (cytochrome P450 family 26 subfamily B member 1)
- SYCP3 (synaptonemal complex protein 3)
- DUSP13B (dual specificity phosphatase 13B)
- RSPO1 (R-spondin 1)
- UBR2 (ubiquitin protein ligase E3 component n-recognin 2)
- CHTF18 (chromosome transmission fidelity factor 18)
- HSF1 (heat shock transcription factor 1)
- MLH3 (mutL homolog 3)
- REC8 (REC8 meiotic cohesin complex component)
- SPO11 (SPO11 initiator of meiotic double strand breaks)
- PLD6 (phospholipase D family member 6)
- DPEP3 (dipeptidase 3)
- DMRTC2 (DMRT like family C2)
- ZW10 (zw10 kinetochore protein)
- DAZL (deleted in azoospermia like)
- SMC1B (structural maintenance of chromosomes 1B)
- WEE2 (WEE2 oocyte meiosis inhibiting kinase)

Gene list: meiotic nuclear division
One of the two nuclear divisions that occur as part of the meiotic cell cycle. (Gene Ontology, GO_0007126)
Link: http://amigo.geneontology.org/amigo/term/GO:0007126
